Organism: Homo sapiens
Source: BloodGen3 blood transcription modules
Method: co-expression across 16 blood transcriptome conditions

Genes (27):
- ABCC5 (ATP binding cassette subfamily C member 5)
- ARID3B (AT-rich interaction domain 3B)
- CD44 (CD44 molecule (IN blood group))
- CIR
- DDIT3 (DNA damage inducible transcript 3)
- GTF2IP1 (general transcription factor IIi pseudogene 1)
- INTS3 (integrator complex subunit 3)
- KRAS (KRas proto-oncogene, GTPase)
- MACROH2A1 (macroH2A.1 histone)
- MIDEAS (mitotic deacetylase associated SANT domain protein)
- MKNK2 (MAPK interacting serine/threonine kinase 2)
- NFYC (nuclear transcription factor Y subunit gamma)
- NSFL1C (NSFL1 cofactor)
- OSBPL11 (oxysterol binding protein like 11)
- PRKCB (protein kinase C beta)
- RAB5A (RAB5A, member RAS oncogene family)
- RBCK1 (RANBP2-type and C3HC4-type zinc finger containing 1)
- RSBN1L (round spermatid basic protein 1 like)
- RUBCNL (rubicon like autophagy enhancer)
- SNN (stannin)
- SNX6 (sorting nexin 6)
- TMEM131L (transmembrane 131 like)
- TMUB2 (transmembrane and ubiquitin like domain containing 2)
- TOPBP1 (DNA topoisomerase II binding protein 1)
- TOR1A (torsin family 1 member A)
- TP53INP1 (tumor protein p53 inducible nuclear protein 1)
- UBE4A (ubiquitination factor E4A)

Module: M14.9
Module aggregate: A32
